Organism: Rattus norvegicus
Source: Rat Genome Database Pathway Ontology annotations
Evidence codes: ISS sequence or structural similarity

Genes annotated directly (1):
- Agt (angiotensinogen): ISS PMID:12676165

Further genes annotated to more specific terms (40):
- Arap1 (ArfGAP with RhoGAP domain, ankyrin repeat and PH domain 1)
- Gnai3 (G protein subunit alpha i3)
- Cnksr1 (connector enhancer of kinase suppressor of Ras 1)
- Pla2g6 (phospholipase A2 group VI)
- Prkcz (protein kinase C, zeta)
- Ptpn6 (protein tyrosine phosphatase, non-receptor type 6)
- Rgs2 (regulator of G-protein signaling 2)
- Arrb1 (arrestin, beta 1)
- Ace (angiotensin I converting enzyme)
- Rnpep (arginyl aminopeptidase)
- Grk5 (G protein-coupled receptor kinase 5)
- Dusp1 (dual specificity phosphatase 1)
- Timp3 (TIMP metallopeptidase inhibitor 3)
- Mme (membrane metallo-endopeptidase)
- Erbb3 (erb-b2 receptor tyrosine kinase 3)
- Grk6 (G protein-coupled receptor kinase 6)
- Mas1 (MAS1 proto-oncogene, G protein-coupled receptor)
- Cma1 (chymase 1)
- Slc9a6 (solute carrier family 9 member A6)
- Ace2 (angiotensin converting enzyme 2)
- Agtrap (angiotensin II receptor-associated protein)
- Grk3 (G protein-coupled receptor kinase 3)
- Arrb2 (arrestin, beta 2)
- Agtr1b (angiotensin II receptor, type 1b)
- Pdpk1 (3-phosphoinositide dependent protein kinase-1)
- Enpep (glutamyl aminopeptidase)
- Tyk2 (tyrosine kinase 2)
- Gnai2 (G protein subunit alpha i2)
- Olr1 (oxidized low density lipoprotein receptor 1)
- Gnaq (G protein subunit alpha q)
- Mtus1 (microtubule associated scaffold protein 1)
- Grk2 (G protein-coupled receptor kinase 2)
- Jak2 (Janus kinase 2)
- Anpep (alanyl aminopeptidase, membrane)
- Agtr2 (angiotensin II receptor, type 2)
- Lnpep (leucyl and cystinyl aminopeptidase)
- Agtr1a (angiotensin II receptor, type 1a)
- Gna11 (G protein subunit alpha 11)
- Zbtb16 (zinc finger and BTB domain containing 16)
- Ccl2 (C-C motif chemokine ligand 2)

Pathway: angiotensin signaling pathway
Angiotensin peptides Ang II, Ang III, Ang IV and Ang (1-7) generated from a single precursor protein - angiotensinogen - regulate an array of physiological and pathophysiological processes.
Identifier: PW:0000245
Parent terms: is a peptide and protein hormone signaling pathway; part of renin-angiotensin cascade pathway
Child terms with annotated genes: angiotensin II signaling pathway (34); angiotensin III signaling pathway (5); angiotensin IV signaling pathway (4); angiotensin (1-7) signaling pathway (5)
